Organism: Mus musculus
Source: miEAA, miRWalk GO mature

microRNAs (3):
mmu-miR-17-5p, mmu-miR-340-5p, mmu-miR-9-5p

microRNA set: GO0008376 acetylgalactosaminyltransferase activity
